# mating response: abnormal

Organism: Saccharomyces cerevisiae S288C
Source: Saccharomyces Genome Database phenotype annotations

The interaction between organisms leading to mating.

Genes whose perturbation gives this phenotype (8):
- RAM1 (protein farnesyltransferase): unspecified, classical genetics, a-specific sterile PMID:3552875
- STE14 (protein-S-isoprenylcysteine carboxyl O-methyltransferase): unspecified, classical genetics, a-specific sterile PMID:3552875
- IST3 (U2 snRNP complex subunit IST3): null, homozygous diploid, mates as alpha due to inefficient splicing of one of the two introns of the MATa1 transcript PMID:17995956
- MCM1 (transcription factor MCM1): conditional, classical genetics, semi-permissive temperature (30°C), severe mating defect in alpha cells; fail to mate with a cells but mate well with alpha cells PMID:1961765
- KEX2 (kexin KEX2): null, classical genetics, Strains that are alpha mating-type and kex2 null fail to secrete the pheromone alpha-factor or to re PMID:778853
- SAG1 (Sag1p): null, classical genetics, MATalpha cells fail to agglutinate in response to 'a' mating pheromone PMID:2677666
- KEL1 (Kel1p): null, classical genetics, in mutant increased frequency of more than one shmoo and 30% cell-density reduction under pheromone  PMID:34965431
- POL4 (DNA-directed DNA polymerase IV): null, classical genetics, MATα pol4Δ mutants had ≥ 10-fold higher frequency of illegitimate mating with MATα strains than wild PMID:8065914
